# Night blindness, stationary

Organism: Homo sapiens
Source: DisGeNET, all sources
Class: Disease or Syndrome

Score below 0.1, mostly text-mined (10):
GNAT1, RHO, GRK1, GRK7, DMBT1, ERG, PDE6B, RDH5, SAG, RNF7

UMLS: C3551052
